Crp-1 iModulon
Escherichia coli K-12 MG1655, iModulonDB, dataset modulome

Regulator: Crp
Function: Miscellaneous carbon source metabolism
Category: Carbon Metabolism
Overlap with the known regulon: precision 39%, recall 6%
Method: independent component analysis of an RNA expression compendium
Expression variance explained: 1.10%

Member genes:
- araC (b0064): DNA-binding transcriptional dual regulator AraC [Transcription]
- yadI (b0129): putative PTS enzyme IIA component YadI [Carbohydrate transport and metabolism]
- ykgE (b0306): putative lactate utilization oxidoreductase YkgE [Energy production and conversion]
- yahN (b0328): putative amino acid exporter [Amino acid transport and metabolism]
- yaiZ (b0380): DUF2754 domain-containing protein YaiZ [Function unknown]
- ybaE (b0445): putative protein YbaE [Function unknown]
- ybeL (b0643): DUF1451 domain-containing protein YbeL [Translation, ribosomal structure and biogenesis]
- rihA (b0651): pyrimidine-specific ribonucleoside hydrolase RihA [Nucleotide transport and metabolism]
- chiP (b0681): chitobiose outer membrane channel [Cell wall/membrane/envelope biogenesis]
- ybhQ (b0791): putative inner membrane protein [Function unknown]
- ybiA (b0798): N-glycosidase YbiA [Post-translational modification, protein turnover,and chaperones]
- agp (b1002): glucose-1-phosphatase [Function unknown]
- ychH (b1205): stress-induced protein [Function unknown]
- feaR (b1384): DNA-binding transcriptional activator FeaR [Transcription]
- pdxI (b1406): pyridoxine 4-dehydrogenase [Energy production and conversion]
- ydcJ (b1423): DUF1338 domain-containing protein YdcJ [Function unknown]
- ydcH (b1426): protein YdcH [Function unknown]
- rimL (b1427): ribosomal-protein-L12-serine acetyltransferase [Translation, ribosomal structure and biogenesis]
- ydcS (b1440): putative ABC transporter periplasmic binding protein/polyhydroxybutyrate synthase [Inorganic ion transport and metabolism]
- yddH (b1462): flavin reductase-like protein YddH [Function unknown]
- lsrR (b1512): DNA-binding transcriptional repressor LsrR [Transcription]
- mlc (b1594): DNA-binding transcriptional repressor Mlc [Transcription]
- malI (b1620): DNA-binding transcriptional repressor MalI [Transcription]
- ydiL (b1689): DUF1870 domain-containing protein YdiL [Function unknown]
- yniA (b1725): putative kinase YniA [Carbohydrate transport and metabolism]
- dmlR (b1799): DNA-binding transcriptional regulator DmlR [Transcription]
- uspC (b1895): universal stress protein C [Signal transduction mechanisms]
- ftnB (b1902): putative ferritin-like protein [Inorganic ion transport and metabolism]
- mtfA (b1976): Mlc titration factor [Function unknown]
- btsS (b2126): high-affinity pyruvate receptor [Signal transduction mechanisms]
- preT (b2146): NAD-dependent dihydropyrimidine dehydrogenase subunit PreT [Energy production and conversion]
- galS (b2151): DNA-binding transcriptional dual regulator GalS [Transcription]
- atoS (b2219): sensory histidine kinase AtoS [Signal transduction mechanisms]
- pmrD (b2259): signal transduction protein PmrD [Function unknown]
- fadI (b2342): 3-ketoacyl-CoA thiolase FadI [Lipid transport and metabolism]
- yfeC (b2398): putative DNA-binding transcriptional regulator YfeC [Replication, recombination and repair]
- yfeD (b2399): putative DNA-binding transcriptional regulator YfeD [Replication, recombination and repair]
- ucpA (b2426): putative oxidoreductase [Lipid transport and metabolism]
- patZ (b2584): peptidyl-lysine acetyltransferase [Energy production and conversion]
- raiA (b2597): stationary phase translation inhibitor and ribosome stability factor [Translation, ribosomal structure and biogenesis]
- srlA (b2702): sorbitol-specific PTS enzyme IIC2 component [Carbohydrate transport and metabolism]
- fucP (b2801): L-fucose:H(+) symporter [Inorganic ion transport and metabolism]
- fucR (b2805): DNA-binding transcriptional activator FucR [Transcription]
- ygeV (b2869): putative sigma(54)-dependent transcriptional regulator YgeV [Transcription]
- yqeC (b2876): uncharacterized protein YqeC [Cell wall/membrane/envelope biogenesis]
- mocA (b2877): molybdenum cofactor cytidylyltransferase [Function unknown]
- nupG (b2964): nucleoside:H(+) symporter NupG [Carbohydrate transport and metabolism]
- glcC (b2980): DNA-binding transcriptional dual regulator GlcC [Transcription]
- gpr (b3001): L-glyceraldehyde 3-phosphate reductase [Energy production and conversion]
- cpdA (b3032): cAMP phosphodiesterase [Function unknown]
- glgS (b3049): surface composition regulator [Function unknown]
- fadH (b3081): 2,4-dienoyl-CoA reductase [Energy production and conversion]
- ygjR (b3087): putative oxidoreductase YgjR [Function unknown]
- tdcB (b3117): catabolic threonine dehydratase [Amino acid transport and metabolism]
- tdcA (b3118): DNA-binding transcriptional activator TdcA [Transcription]
- yhdU (b3263): DUF2556 domain-containing protein YhdU [Function unknown]
- yhfA (b3356): OsmC family protein [Post-translational modification, protein turnover,and chaperones]
- yhfY (b3382): conserved protein YhfY [Function unknown]
- yhfZ (b3383): putative DNA-binding transcriptional regulator YhfZ [Transcription]
- malT (b3418): DNA-binding transcriptional activator MalT [Transcription]
- yidF (b3674): uncharacterized protein YidF [Transcription]
- rbsD (b3748): D-ribose pyranase [Carbohydrate transport and metabolism]
- rbsA (b3749): ribose ABC transporter ATP binding subunit [Inorganic ion transport and metabolism]
- yihL (b3872): putative transcriptional regulator YihL [Transcription]
- yihM (b3873): putative TIM barrel domain-containing protein YihM [Carbohydrate transport and metabolism]
- rhaR (b3906): DNA-binding transcriptional activator RhaR [Transcription]
- glpF (b3927): glycerol facilitator [Carbohydrate transport and metabolism]
- aphA (b4055): acid phosphatase/phosphotransferase [Function unknown]
- yjcB (b4060): uncharacterized protein YjcB [Function unknown]
- alsB (b4088): D-allose ABC transporter periplasmic binding protein [Carbohydrate transport and metabolism]
- alsR (b4089): DNA-binding transcriptional repressor AlsR [Transcription]
- melR (b4118): DNA-binding transcriptional dual regulator MelR [Transcription]
- aspA (b4139): aspartate ammonia-lyase [Amino acid transport and metabolism]
- yjfN (b4188): protease activator [Function unknown]
- bsmA (b4189): DUF1471 domain-containing putative lipoprotein BsmA [Function unknown]
- yjhI (b4299): KpLE2 phage-like element; putative DNA-binding transcriptional regulator YjhI [Transcription]
- lgoR (b4357): putative DNA-binding transcriptional regulator LgoR [Transcription]
- ymjC (b4525): putative uncharacterized protein YmjC [Carbohydrate transport and metabolism]
- topAI (b4566): KpLE2 phage-like element; toxin of the TopAI-YjhQ toxin-antitoxin system, TopA inhibitor [Function unknown]
- ykgR (b4671): putative membrane protein YkgR
